ISONIAZID
Homo sapiens, Probes & Drugs

Targets (13):
- MPO (myeloperoxidase): biochemical pActivity 5.32
- CYP2C19 (cytochrome P450 family 2 subfamily C member 19): biochemical pActivity 5.0
- FOLA: biochemical pActivity 9.0
- CYP1A2 (cytochrome P450 family 1 subfamily A member 2): biochemical pActivity 4.72
- MYMA: biochemical pActivity 5.31
- KATG: other
- RORC (RAR related orphan receptor C): biochemical pActivity 4.85
- CYP3A4 (cytochrome P450 family 3 subfamily A member 4): biochemical pActivity 5.1
- INHA (inhibin subunit alpha): inhibitor; biochemical pActivity 7.8; drug target
- CYP2D6 (cytochrome P450 family 2 subfamily D member 6 (gene/pseudogene)): biochemical pActivity 4.9
- FFP: biochemical pActivity 4.3
- CYP2A6 (cytochrome P450 family 2 subfamily A member 6): biochemical pActivity 4.22
- ADORA3 (adenosine A3 receptor): biochemical pActivity 4.49
